Relations of Homo sapiens CDCA5 in curated interaction databases, through Pathway Commons

CDCA5 interacts with ACTA1 (BioGRID) [PMID 31010829]; ACTL6A (BioGRID) [PMID 31010829]; ACTR1B (BioGRID) [PMID 31010829]; ANGPTL4 (BioGRID) [PMID 31010829]; ANXA1 (BioGRID) [PMID 31010829]; ARHGEF19 (IntAct/BioGRID) [PMID 32203420]; BAG6 (IntAct/BioGRID) [PMID 26496610]; BDP1 (IntAct/BioGRID) [PMID 26496610]; BHLHE41 (IntAct/BioGRID) [PMID 26496610]; BMI1 (IntAct) [PMID 34316702]; BTD (IntAct/BioGRID) [PMID 26496610]; CAMSAP3 (BioGRID) [PMID 31010829]; CD2BP2 (BioGRID) [PMID 31010829]; CD99L2 (IntAct/BioGRID) [PMID 26496610]; CDC16 (DIP) [PMID 21186364]; CDC27 (IntAct/DIP) [PMID 21186364]; CDC37 (IntAct/BioGRID) [PMID 26496610]; CDK1 (BioGRID) [PMID 21987589, 23901111]; CENPF (IntAct/BioGRID) [PMID 26496610]; CETN2 (BioGRID) [PMID 22939629]; CHD6 (IntAct/BioGRID) [PMID 26496610]; CLNS1A (BioGRID) [PMID 31010829]; CLTC (BioGRID) [PMID 31010829]; CUL9 (BioGRID) [PMID 33961781]; DCTN2 (BioGRID) [PMID 31010829].
CDCA5 interacts with DDX47 (BioGRID) [PMID 31010829]; DEF6 (BioGRID) [PMID 31010829]; DHX15 (BioGRID) [PMID 31010829]; DNM1L (IntAct/BioGRID) [PMID 26496610]; DOCK5 (IntAct/BioGRID) [PMID 26496610]; DUSP14 (HPRD) [PMID 17349791]; EEF1A1 (BioGRID) [PMID 31010829]; EEF1G (BioGRID) [PMID 31010829]; EIF2AK2 (IntAct/BioGRID) [PMID 26496610]; EIF4A2 (BioGRID) [PMID 31010829]; ERI1 (IntAct/BioGRID) [PMID 26496610]; EWSR1 (BioGRID) [PMID 24999758]; FANCD2 (BioGRID) [PMID 31180492]; FIP1L1 (IntAct/BioGRID) [PMID 26496610]; FLNA (BioGRID) [PMID 31010829]; FZR1 (DIP) [PMID 21186364]; GPHN (IntAct/BioGRID) [PMID 26496610]; GTF3C4 (BioGRID) [PMID 31010829]; GTF3C5 (BioGRID) [PMID 31010829]; H2BC10 (IntAct/BioGRID) [PMID 25281560, 34079125]; H2BC21 (BioGRID) [PMID 35271311]; H2BC4 (IntAct/BioGRID) [PMID 25281560, 34079125]; H2BC6 (IntAct/BioGRID) [PMID 25281560, 34079125]; H2BC7 (IntAct/BioGRID) [PMID 25281560, 34079125]; H2BC8 (IntAct/BioGRID) [PMID 25281560, 34079125].
CDCA5 interacts with H3-3A (IntAct/BioGRID) [PMID 26496610]; H3-3B (IntAct/BioGRID) [PMID 26496610]; H3C1 (IntAct/BioGRID) [PMID 25281560, 34079125]; H3C10 (IntAct/BioGRID) [PMID 25281560, 34079125]; H3C11 (IntAct/BioGRID) [PMID 25281560, 34079125]; H3C12 (IntAct/BioGRID) [PMID 25281560, 34079125]; H3C2 (IntAct/BioGRID) [PMID 25281560, 34079125]; H3C3 (IntAct/BioGRID) [PMID 25281560, 34079125]; H3C4 (IntAct/BioGRID) [PMID 25281560, 34079125]; H3C6 (IntAct/BioGRID) [PMID 25281560, 34079125]; H3C7 (IntAct/BioGRID) [PMID 25281560, 34079125]; H3C8 (IntAct/BioGRID) [PMID 25281560, 34079125]; H4C1 (BioGRID) [PMID 30804502]; H4C11 (BioGRID) [PMID 30804502]; H4C12 (BioGRID) [PMID 30804502]; H4C13 (BioGRID) [PMID 30804502]; H4C14 (BioGRID) [PMID 30804502]; H4C15 (BioGRID) [PMID 30804502]; H4C16 (BioGRID) [PMID 30804502]; H4C2 (BioGRID) [PMID 30804502]; H4C3 (BioGRID) [PMID 30804502]; H4C4 (BioGRID) [PMID 30804502]; H4C5 (BioGRID) [PMID 30804502]; H4C6 (BioGRID) [PMID 30804502]; H4C8 (BioGRID) [PMID 30804502].
CDCA5 interacts with H4C9 (BioGRID) [PMID 30804502]; HNF4A (BIND) [PMID 14988562]; HNRNPC (BioGRID) [PMID 31010829]; HNRNPF (BioGRID) [PMID 31010829]; HNRNPH1 (BioGRID) [PMID 31010829]; HSP90AA1 (BioGRID) [PMID 31010829]; HSPA1A (BioGRID) [PMID 31010829]; HSPA1B (BioGRID) [PMID 31010829]; HSPA7 (BioGRID) [PMID 31010829]; HSPA8 (IntAct/BioGRID) [PMID 26496610, 31010829]; HSPD1 (BioGRID) [PMID 31010829]; IRAK3 (IntAct/BioGRID) [PMID 21988832]; KDM1A (IntAct/BioGRID) [PMID 23455924]; KHSRP (BioGRID) [PMID 31010829]; KIF14 (BioGRID) [PMID 31586073]; LARP1 (BioGRID) [PMID 22939629]; LIMA1 (BioGRID) [PMID 31010829]; LMNA (BioGRID) [PMID 31010829]; MBD2 (IntAct/BioGRID) [PMID 26496610]; MGA (BioGRID) [PMID 31010829]; MGME1 (BioGRID) [PMID 26186194]; MYC (BioGRID) [PMID 36424410]; MYO5B (BioGRID) [PMID 31010829]; NAA10 (IntAct/BioGRID) [PMID 26186194, 32296183, 33961781]; NAA11 (IntAct/BioGRID) [PMID 32296183].
CDCA5 interacts with NAA16 (BioGRID) [PMID 22939629]; NCBP2 (BioGRID) [PMID 31010829]; NHERF1 (IntAct/BioGRID) [PMID 26496610]; NUP43 (BioGRID) [PMID 37689310]; OBSCN (IntAct/BioGRID) [PMID 26496610]; ONECUT1 (BIND) [PMID 14988562]; OTUD4 (BioGRID) [PMID 31010829]; PABPC1 (BioGRID) [PMID 31010829]; PCGF6 (BioGRID) [PMID 31010829]; PDS5A (IntAct/DIP/BioGRID/HPRD) [PMID 15837422, 17349791, 21111234, 23242214, 23901111, 26496610 and 1 more]; PDS5B (IntAct/DIP/BioGRID/HPRD) [PMID 15837422, 17349791, 21111234, 23242214, 23901111, 26496610 and 1 more]; PLK1 (BioGRID) [PMID 21987589]; POLDIP3 (BioGRID) [PMID 31010829]; POTEKP (BioGRID) [PMID 22939629]; PRKAR1A (BioGRID) [PMID 31010829]; PRKDC (BioGRID) [PMID 31010829]; PRMT1 (BioGRID) [PMID 31010829]; PRMT5 (BioGRID) [PMID 31010829]; PRPF31 (BioGRID) [PMID 31010829]; RAD21 (IntAct/DIP/BioGRID/HPRD) [PMID 15837422, 17349791, 21111234, 21987589, 22885700, 23242214 and 6 more]; RANBP9 (BioGRID) [PMID 31010829]; RBBP4 (BioGRID) [PMID 31010829]; RBM10 (BioGRID) [PMID 31010829]; RBM17 (BioGRID) [PMID 31010829]; RBM4 (IntAct/BioGRID) [PMID 26496610].
CDCA5 interacts with RFC2 (BioGRID) [PMID 31010829]; RICTOR (BioGRID) [PMID 35973513]; RNF2 (BioGRID) [PMID 31010829]; RPAIN (IntAct/BioGRID) [PMID 21988832]; RUVBL1 (BioGRID) [PMID 31010829]; RUVBL2 (BioGRID) [PMID 31010829]; SCAI (IntAct/BioGRID) [PMID 26496610]; SENP2 (IntAct/BioGRID) [PMID 21988832]; SF3B1 (BioGRID) [PMID 31010829]; SF3B2 (BioGRID) [PMID 31010829]; SF3B3 (BioGRID) [PMID 31010829]; SGO1 (IntAct/DIP/BioGRID) [PMID 23242214]; SLAIN2 (BioGRID) [PMID 31010829]; SMARCE1 (BioGRID) [PMID 31010829]; SMC1A (IntAct/DIP/BioGRID/HPRD) [PMID 17349791, 22885700, 23242214, 23901111, 26186194, 26496610 and 3 more]; SMC1B (BioGRID) [PMID 26186194]; SMC3 (IntAct/DIP/BioGRID/HPRD) [PMID 15837422, 17349791, 21111234, 22885700, 23901111, 26186194 and 3 more]; SNRNP200 (BioGRID) [PMID 31010829]; SPINDOC (BioGRID) [PMID 31010829]; SPOP (BioGRID) [PMID 34509929]; SPTAN1 (BioGRID) [PMID 31010829]; SPTBN1 (BioGRID) [PMID 31010829]; STAG1 (IntAct/BioGRID/HPRD) [PMID 17349791, 23901111, 26496610, 31010829, 35271311]; STAG2 (IntAct/BioGRID/HPRD) [PMID 17349791, 21987589, 23901111, 26186194, 26496610, 28514442 and 4 more]; STK38 (BioGRID) [PMID 31010829].
CDCA5 interacts with STK38L (BioGRID) [PMID 31010829]; TAB1 (BioGRID) [PMID 31010829]; TAF4 (BioGRID) [PMID 31010829]; TBX3 (IntAct/BioGRID) [PMID 26496610]; THRAP3 (BioGRID) [PMID 31010829]; TICAM1 (IntAct/BioGRID) [PMID 26496610]; TMOD3 (BioGRID) [PMID 31010829]; TPI1 (BioGRID) [PMID 35509067]; TRIM25 (BioGRID) [PMID 29117863]; TTLL3 (IntAct/BioGRID) [PMID 21988832]; TUBA1B (BioGRID) [PMID 31010829]; UBR4 (BioGRID) [PMID 31010829]; UGT3A1 (BioGRID) [PMID 26186194]; UNC45A (BioGRID) [PMID 31010829]; VCL (IntAct/BioGRID) [PMID 26496610]; VPS16 (BioGRID) [PMID 31010829]; WAPL (IntAct/DIP/BioGRID) [PMID 23242214, 23901111, 26496610, 31010829]; WDR26 (BioGRID) [PMID 31010829]; WDR5 (BioGRID) [PMID 31010829]; WDR77 (BioGRID) [PMID 31010829]; XRCC6 (IntAct/BioGRID/HPRD) [PMID 16169070]; ZER1 (BioGRID) [PMID 26186194, 33961781]; ZYG11B (IntAct/BioGRID) [PMID 26186194, 28514442].
CDCA5 is in a complex with PDS5A (CORUM) [PMID 15837422]; PDS5B (CORUM) [PMID 15837422]; RAD21 (CORUM) [PMID 15837422]; SMC1A (CORUM) [PMID 15837422]; SMC3 (CORUM) [PMID 15837422].